# hypotrichosis 5

Organism: Xenopus tropicalis
Source: Alliance of Genome Resources disease annotations
Evidence codes: IEA electronic annotation

A hypotrichosis that has material basis in a mutation on chromosome 1p21.1-q21.3.

Associated genes (1):
- eps8l3 (EPS8-like 3): implicated via orthology, IEA based on EPS8L3 (Hsa)

Identifier: DOID:0110702
Synonyms: EPS8L3-RELATED CONDITION; HYPT5; Marie Unna hereditary hypotrichosis 2; MUHH2
Parent terms: is a autosomal dominant disease; is a hypotrichosis
